Organism: Mus musculus
Source: miEAA, GO Annotations indirect mature

microRNAs (124):
mmu-let-7b-5p, mmu-let-7e-5p, mmu-miR-106b-5p, mmu-miR-1187, mmu-miR-1195, mmu-miR-1198-5p, mmu-miR-1199-5p, mmu-miR-124-3p, mmu-miR-124-5p, mmu-miR-125b-5p, mmu-miR-126a-3p, mmu-miR-126a-5p, mmu-miR-128-3p, mmu-miR-129-5p, mmu-miR-139-5p, mmu-miR-145a-5p, mmu-miR-149-5p, mmu-miR-15a-5p, mmu-miR-17-5p, mmu-miR-181a-5p, mmu-miR-184-3p, mmu-miR-1894-5p, mmu-miR-1905, mmu-miR-190a-5p, mmu-miR-1912-3p,
mmu-miR-1928, mmu-miR-1943-5p, mmu-miR-1948-3p, mmu-miR-1b-5p, mmu-miR-202-3p, mmu-miR-202-5p, mmu-miR-20a-5p, mmu-miR-210-3p, mmu-miR-221-3p, mmu-miR-222-3p, mmu-miR-223-3p, mmu-miR-24-3p, mmu-miR-26a-5p, mmu-miR-28a-5p, mmu-miR-290a-5p, mmu-miR-292a-5p, mmu-miR-297a-5p, mmu-miR-297b-3p, mmu-miR-297b-5p, mmu-miR-297c-5p, mmu-miR-29a-3p, mmu-miR-29b-3p, mmu-miR-3060-3p, mmu-miR-3082-5p, mmu-miR-3089-5p,
mmu-miR-30a-5p, mmu-miR-30b-5p, mmu-miR-30c-5p, mmu-miR-30d-5p, mmu-miR-30e-5p, mmu-miR-324-3p, mmu-miR-324-5p, mmu-miR-326-3p, mmu-miR-329-3p, mmu-miR-340-5p, mmu-miR-342-3p, mmu-miR-343, mmu-miR-344d-3p, mmu-miR-344e-3p, mmu-miR-3473c, mmu-miR-3473d, mmu-miR-34b-5p, mmu-miR-362-3p, mmu-miR-362-5p, mmu-miR-376c-3p, mmu-miR-377-3p, mmu-miR-384-5p, mmu-miR-410-3p, mmu-miR-425-5p, mmu-miR-455-5p,
mmu-miR-466a-3p, mmu-miR-466a-5p, mmu-miR-466b-3p, mmu-miR-466c-3p, mmu-miR-466d-3p, mmu-miR-466d-5p, mmu-miR-466e-3p, mmu-miR-466e-5p, mmu-miR-466f-3p, mmu-miR-466h-5p, mmu-miR-466i-3p, mmu-miR-466i-5p, mmu-miR-466j, mmu-miR-466k, mmu-miR-466l-5p, mmu-miR-466m-3p, mmu-miR-466m-5p, mmu-miR-466n-5p, mmu-miR-466o-3p, mmu-miR-466p-3p, mmu-miR-466p-5p, mmu-miR-466q, mmu-miR-467f, mmu-miR-467g, mmu-miR-505-3p,
mmu-miR-5101, mmu-miR-511-3p, mmu-miR-5125, mmu-miR-5135, mmu-miR-540-3p, mmu-miR-543-3p, mmu-miR-665-3p, mmu-miR-669a-3-3p, mmu-miR-669a-3p, mmu-miR-669c-3p, mmu-miR-669m-5p, mmu-miR-669o-3p, mmu-miR-674-5p, mmu-miR-686, mmu-miR-692, mmu-miR-694, mmu-miR-706, mmu-miR-712-5p, mmu-miR-758-3p, mmu-miR-759, mmu-miR-760-5p, mmu-miR-7b-5p, mmu-miR-883a-5p, mmu-miR-9-5p

microRNA set: protein localization to nucleus (GO:0034504)
